# G81295CK

Organism: Homo sapiens
Source: Enrichr library GlyGen Glycosylated Proteins 2022
Set type: proteins carrying a glycan
Resource: https://www.glygen.org/

Genes (41):
AFM AFP APOB APOH CALU CD4 CEL CILP COL12A1 DCN EPO FN1 FOXO3 HP HPX IFNG IGF2 IL2 IL6ST ITIH4 JCHAIN KLK3 LAMP2 LRG1 LTF
PIGR POSTN PSAP PTPRC RPN2 SCEL SCPEP1 SERPINA1 SIGLEC5 SIGLEC7 SIGLEC8 SSR2 TF THBS1 THBS2 VWF
